chemokine (C-C motif) ligand 7 binding
Bos taurus, Gene Ontology annotations

Binding to chemokine (C-C motif) ligand 7.

Identifier: GO:0035717
Synonyms: CCL7 binding
Parent terms: is a C-C chemokine binding
Aspect: molecular function
Evidence codes: IBA biological aspect of ancestor

Genes annotated directly (1):
- LOC529196 (C-C chemokine receptor type 1-like): enables, IBA
